# RPS27A

Organism: Homo sapiens
Source: miEAA, NPInter precursor

microRNAs (5):
- hsa-mir-30c-1
- hsa-mir-29c
- hsa-mir-181d
- hsa-mir-181c
- hsa-mir-26a-1
